Organism: Candida albicans SC5314
Source: Gene Ontology annotations
Aspect: biological process
Evidence codes: IEA electronic annotation

Genes annotated directly (1):
- CDC28 (cyclin-dependent serine/threonine-protein kinase): acts upstream of or within, IEA

GO term: negative regulation of mitotic spindle elongation
Any process that stops, prevents or reduces the frequency, rate or extent of mitotic spindle elongation.
Identifier: GO:1902845
Synonyms: down regulation of mitotic spindle elongation; down regulation of spindle elongation during mitosis; down-regulation of mitotic spindle elongation; down-regulation of spindle elongation during mitosis; downregulation of mitotic spindle elongation; downregulation of spindle elongation during mitosis
Parent terms: is a negative regulation of cell cycle process; is a regulation of mitotic spindle elongation
Regulates: negatively regulates mitotic spindle elongation
